Cell type: Dendritic cell lineage, Bone marrow
Species: Homo sapiens
Database: CellMarker 2.0
Papers: Differential IRF8 Transcription Factor Requirement Defines Two Pathways of Dendritic Cell Development in Humans. Immunity 2020 (PMID 32735845)
Tissue: Bone marrow
Condition: normal

Marker genes (6):
- SIRPA (signal regulatory protein alpha): experiment (PMID 32735845)
- CD2 (CD2 molecule): experiment (PMID 32735845)
- SIGLEC6 (sialic acid binding Ig like lectin 6): experiment (PMID 32735845)
- IL3RA (interleukin 3 receptor subunit alpha): reported as CD123; experiment (PMID 32735845)
- AXL (AXL receptor tyrosine kinase): experiment (PMID 32735845)
- CD33 (CD33 molecule): experiment (PMID 32735845)
